Relations of Homo sapiens IGKV1-27 in curated interaction databases, through Pathway Commons

IGKV1-27 interacts with BTRC (BioGRID) [PMID 36199071]; DCPS (BioGRID) [PMID 29478914].